GO term: N-acetylgalactosamine-4-sulfatase activity
Species: Gallus gallus
Database: Gene Ontology annotations
Description: Catalysis of the hydrolysis of the 4-sulfate groups of the N-acetyl-D-galactosamine 4-sulfate units of chondroitin sulfate and dermatan sulfate.
Identifier: GO:0003943
Synonyms: arylsulfatase B; N-acetylgalactosamine-4-sulphatase activity
Parent terms: is a sulfuric ester hydrolase activity
Aspect: molecular function
Evidence codes: IEA electronic annotation

Genes annotated directly (1):
- ARSB (arylsulfatase B): enables, IEA
